# positive regulation of platelet activation (GO:0010572)

Organism: Mus musculus
Source: miEAA, GO Annotations indirect mature

microRNAs (33):
mmu-let-7b-5p, mmu-let-7e-5p, mmu-miR-10a-5p, mmu-miR-10b-5p, mmu-miR-1192, mmu-miR-129-5p, mmu-miR-155-5p, mmu-miR-15a-5p, mmu-miR-17-5p, mmu-miR-182-5p, mmu-miR-1b-5p, mmu-miR-203-3p, mmu-miR-24-3p, mmu-miR-27a-3p, mmu-miR-290a-5p, mmu-miR-292a-5p, mmu-miR-3082-5p, mmu-miR-3097-5p, mmu-miR-339-5p, mmu-miR-362-5p, mmu-miR-375-3p, mmu-miR-3971, mmu-miR-425-5p, mmu-miR-466b-3p, mmu-miR-466c-3p,
mmu-miR-466f-3p, mmu-miR-466m-3p, mmu-miR-466o-3p, mmu-miR-466p-3p, mmu-miR-495-3p, mmu-miR-532-3p, mmu-miR-670-5p, mmu-miR-706
